UV protection
Xenopus laevis, Gene Ontology annotations

Any process in which an organism or cell protects itself from ultraviolet radiation (UV), which may also result in resistance to repeated exposure to UV.

Identifier: GO:0009650
Synonyms: ultraviolet protection
Parent terms: is a response to UV
Aspect: biological process
Evidence codes: IEA electronic annotation

Genes annotated directly (1):
- phr.L (CPD photolyase-like L homeolog): acts upstream of or within, IEA
